Gene group: Nuclear receptor subfamily 3 group C (NR3C)
Species: Homo sapiens
Database: HGNC gene groups
Identifier: HGNC group 2076
Parent terms: subgroup of Nuclear hormone receptors (NR)

Members (4):
AR PGR NR3C1 NR3C2
